Disease: immunodeficiency 127
Species: Rattus norvegicus
Database: Rat Genome Database disease ontology annotations
Description: A primary immunodeficiency disease that is characterized by increased susceptibility to recurrent pulmonary infection with Mycobacterium tuberculosis and that has material basis in homozygous mutation in the TNF gene on chromosome 6p21.
Identifier: DOID:0061092
Synonyms: IMD127; Immunodeficiency 127, mycobacteriosis, autosomal recessive
Parent terms: is a autosomal recessive disease; is a primary immunodeficiency disease
Evidence codes: ISO sequence orthology

Genes annotated directly (2):
- Thoc2 (THO complex subunit 2): ISO from ClinVar
- Tnf (tumor necrosis factor): ISO from ClinVar | susceptibility, ISO from OMIM
